microRNA set: calcium ion transmembrane transporter activity (GO:0015085)
Species: Mus musculus
Database: miEAA, GO Annotations indirect mature

microRNAs (29):
mmu-let-7b-5p, mmu-miR-466c-3p, mmu-miR-466i-5p, mmu-miR-362-3p, mmu-miR-467f, mmu-miR-1306-5p, mmu-miR-1264-3p, mmu-miR-466b-3p, mmu-miR-691, mmu-miR-8103, mmu-miR-9-5p, mmu-miR-466f-3p, mmu-miR-329-3p, mmu-miR-669c-3p, mmu-miR-694, mmu-miR-875-3p, mmu-miR-3074-5p, mmu-miR-425-5p, mmu-miR-466p-3p, mmu-miR-5121, mmu-miR-466d-5p, mmu-miR-466q, mmu-miR-883a-5p, mmu-miR-466l-5p, mmu-miR-384-3p,
mmu-miR-223-3p, mmu-miR-686, mmu-miR-466k, mmu-miR-3967
